Organism: Sus scrofa
Source: Gene Ontology annotations
Aspect: molecular function
Evidence codes: IEA electronic annotation

Genes annotated directly (2):
- SLC38A2 (solute carrier family 38 member 2): enables, IEA
- SLC6A15 (solute carrier family 6 member 15): enables, IEA

Further genes annotated to more specific terms (2):
- SLC38A7 (solute carrier family 38 member 7)
- SLC6A5 (solute carrier family 6 member 5)

GO term: neutral L-amino acid:sodium symporter activity
Enables the transfer of a solute or solutes from one side of a membrane to the other according to the reaction: neutral L-amino acid(out) + Na+(out) = neutral L-amino acid(in) + Na+(in).
Identifier: GO:0005295
Synonyms: neutral amino acid:sodium symporter activity
Parent terms: is a amino acid:sodium symporter activity; is a neutral L-amino acid transmembrane transporter activity
Child terms with annotated genes: glycine:sodium symporter activity (1); L-asparagine:sodium symporter activity (1); L-glutamine:sodium symporter activity (1)
